Gene list: PMC9899888-DataSheet 1.csv--DN-Up AS-Down
Species: Homo sapiens
Database: Enrichr library Rummagene signatures
Study: PMC9899888
Set type: gene sets mined from supplementary tables of open-access papers
Resource: https://rummagene.com/

Labelled up (49):
- ABCC1 (ATP binding cassette subfamily C member 1 (ABCC1 blood group))
- ADAMTSL3 (ADAMTS like 3)
- ADARB1 (adenosine deaminase RNA specific B1)
- AMIGO2 (adhesion molecule with Ig like domain 2)
- ATP9A (ATPase phospholipid transporting 9A)
- CALU (calumenin)
- CARMIL1 (capping protein regulator and myosin 1 linker 1)
- CLCC1 (chloride channel CLIC like 1)
- DYNC1LI2 (dynein cytoplasmic 1 light intermediate chain 2)
- EIF5B (eukaryotic translation initiation factor 5B)
- ENAH (ENAH actin regulator)
- EOGT (EGF domain specific O-linked N-acetylglucosamine transferase)
- FBLN5 (fibulin 5)
- FGL2 (fibrinogen like 2)
- FHL1 (four and a half LIM domains 1)
- GLIPR1 (GLI pathogenesis related 1)
- GLS (glutaminase)
- GPRC5A (G protein-coupled receptor class C group 5 member A)
- HEPH (hephaestin)
- ITGB1 (integrin subunit beta 1)
- JAK2 (Janus kinase 2)
- KMT5B (lysine methyltransferase 5B)
- LPAR1 (lysophosphatidic acid receptor 1)
- MAP1B (microtubule associated protein 1B)
- MBNL1 (muscleblind like splicing regulator 1)
- MCAM (melanoma cell adhesion molecule)
- MEIS1 (Meis homeobox 1)
- MICAL2 (microtubule associated monooxygenase, calponin and LIM domain containing 2)
- MYBL1 (MYB proto-oncogene like 1)
- NAP1L1 (nucleosome assembly protein 1 like 1)
- PALLD (palladin, cytoskeletal associated protein)
- PDLIM5 (PDZ and LIM domain 5)
- PLCB4 (phospholipase C beta 4)
- PNMA8A (PNMA family member 8A)
- PPP1R12A (protein phosphatase 1 regulatory subunit 12A)
- PPP1R9A (protein phosphatase 1 regulatory subunit 9A)
- RBPMS (RNA binding protein, mRNA processing factor)
- RIMS3 (regulating synaptic membrane exocytosis 3)
- SBSPON (somatomedin B and thrombospondin type 1 domain containing)
- SMARCD3 (SWI/SNF related BAF chromatin remodeling complex subunit D3)
- SORBS2 (sorbin and SH3 domain containing 2)
- SPARC (secreted protein acidic and cysteine rich)
- SVIL (supervillin)
- SYNC (syncoilin, intermediate filament protein)
- SYT11 (synaptotagmin 11)
- TLE1 (TLE family member 1, transcriptional corepressor)
- TPM1 (tropomyosin 1)
- VCL (vinculin)
- ZFYVE21 (zinc finger FYVE-type containing 21)
